Organism: Homo sapiens
Source: Rat Genome Database Pathway Ontology annotations
Evidence codes: EXP inferred from experiment

Genes annotated directly: EXP from SMPDB (60):
ATP1A3, DLG1, TNNI3, AGTR1, ATP1B3, SNTB2, ATP1A4, SLC8A1, CACNB1, KCNK1, CHRM2, ATP1A2, TNNC2, TPM1, PLN, ATP1A1, ITPR1, KCNJ4, KCNJ2, KCNE2, SNTB1, CACNA1C, KCNE1, KCNQ1, CACNA2D2,
KCNJ8, KCNA5, FXYD2, ABCC9, KCND3, MYLK, KCNH2, ATP2A2, CALM1, PRKAR1A, CACNA1G, RYR2, TNNC1, HCN4, ATP1B4, PLCB1, KCNJ3, CACNA1H, TNNT2, KCNJ5, TNNI1, KCNIP2, TPM2, KCNJ11, TNNT3,
ATP1B1, ATP1B2, ABCC8, SCN5A, SNTA1, ADRB1, PRKACA, ALG10B, TNNI2, TNNT1

Pathway: nebivolol pharmacodynamics pathway
The pathway of nebivolol-target interaction and of the biochemical or physiological responses to drug. The drug is a selective antagonist of beta adrenergic type 1 receptor. Genetic variations can cause differences in the response of the organism to the drug.
Identifier: PW:0001912
Parent terms: is a nebivolol drug pathway
